Gene set: H2AFX
Species: Homo sapiens
Database: Enrichr library BioPlex 2017
Set type: proteins that physically interact with the named protein or belong to its complex
Resource: http://bioplex.hms.harvard.edu/

Genes (88):
CXXC1 RPS6 ZNF574 NAP1L1 CETN2 GINS4 RPS3A GINS2 SS18L2 MIER3 PARP2 DKC1 ZBTB24 RPS27A MAGEB10 ILF2 ZSCAN25 KRR1 MCM2 MACROH2A1 H1-2 CHD1L MCM6 RBM19 GON4L
RPL23A LIG3 NPM1 PAIP1 FGF8 RPS28 GINS3 SUPT16H IPO9 H1-6 SUPT6H CTCF RPS18 PHF14 H2BC5 RPS15 LARP1B YBX2 H2BC17 FGF3 H3-7 PPM1G MCM4 RPS9 XRCC6
ANKHD1 XPC SURF2 RPS5 H4C14 TIMELESS MACROD1 YBX1 MRPS35 MMS22L RPL19 RPS10 PABPC4L CRAMP1 HDIP1 YBX3 RPS3 RPS16 SSRP1 RPS2 H2AC21 UPF1 NPAT CCDC86 CETN1
ZC3HAV1 RPL26L1 CYP19A1 LINC03122 PARP1 MIER1 TONSL GAN ELAVL2 RPL8 ZCCHC9 ZNF22 ZNF420
